microRNA set: TMEM161A
Species: Homo sapiens
Database: miEAA, miRTarBase mature

microRNAs (3):
hsa-miR-92a-3p, hsa-miR-124-3p, hsa-miR-484
